B cell proliferation
Homo sapiens, Harmonizome dataset GO Biological Process Annotations 2025

The expansion of a B cell population by cell division. Follows B cell activation. (Gene Ontology, GO_0042100)

Link: http://amigo.geneontology.org/amigo/term/GO:0042100
Set type: biological process
Association: gene-biological process associations from curated gene annotations
Measurement: association by literature curation

Genes (18):
CD180, IFNB1, BCL2, CTPS1, IL10, CD79A, HSPD1, CD70, RASGRP1, CD40LG, MEF2C, PTPRC, CD40, CR2, MS4A1, GAPT, CD19, PCYT1A
